# regulation of mitochondrion organization (GO:0010821)

Organism: Rattus norvegicus
Source: miEAA, GO Annotations indirect mature

microRNAs (2):
- rno-miR-145-5p
- rno-miR-290
